Disease: T-cell acute lymphoblastic leukemia
Species: Danio rerio
Database: Alliance of Genome Resources disease annotations
Description: An acute lymphoblastic leukemia that is characterized by too many T-cell lymphoblasts found in the bone marrow and blood.
Identifier: DOID:5603
Synonyms: acute T-cell leukemia; acute T-cell leukemias; acute T-lymphocytic leukemia; acute T-lymphocytic leukemias; Early T cell progenitor acute lymphoblastic leukemia; MYB-RELATED CONDITION
Parent terms: is a T-cell non-Hodgkin lymphoma; is a acute lymphoblastic leukemia
Child terms with annotated genes: adult T-cell leukemia/lymphoma (14); T-cell prolymphocytic leukemia (1); T-cell adult acute lymphocytic leukemia (3)
Evidence codes: IEA electronic annotation; TAS traceable author statement

Associated genes (23):
- card11 (caspase recruitment domain family, member 11): marker via orthology, IEA based on CARD11 (Hsa)
- cdkn2 (cyclin dependent kinase inhibitor 2): implicated via orthology, IEA based on CDKN2A (Hsa)
- cxcr4a (C-X-C motif chemokine receptor 4a): implicated via orthology, IEA based on CXCR4 (Hsa)
- cxcr4b (C-X-C motif chemokine receptor 4b): implicated via orthology, IEA based on CXCR4 (Hsa)
- dnmt3aa (DNA methyltransferase 3 alpha a): implicated via orthology, IEA based on DNMT3A (Hsa)
- dnmt3ab (DNA methyltransferase 3 alpha b): implicated via orthology, IEA based on DNMT3A (Hsa)
- hlk: implicated, TAS (dz102) PMID:21552289
- hmga1a (high mobility group AT-hook 1a): implicated via orthology, IEA based on Hmga1 (Mmu)
- hmga1b (high mobility group AT-hook 1b): implicated via orthology, IEA based on Hmga1 (Mmu)
- jak1 (Janus kinase 1): implicated via orthology, IEA based on JAK1 (Hsa)
- jak3 (Janus kinase 3 (a protein tyrosine kinase, leukocyte)): implicated via orthology, IEA based on JAK3 (Hsa)
- lyl1 (LYL1 basic helix-loop-helix family member): implicated via orthology, IEA based on LYL1 (Hsa)
- nbn (nibrin): implicated via orthology, IEA based on Nbn (Mmu)
- nup98 (nucleoporin 98 and 96 precursor): implicated via orthology, IEA based on NUP98 (Hsa)
- otg: implicated, TAS (z103) PMID:21552289
- pdgfra (platelet-derived growth factor receptor, alpha polypeptide): implicated via orthology, IEA based on PDGFRA (Hsa)
- phf6 (PHD finger protein 6): implicated, TAS (cmg105) PMID:32591643
- rpl10 (ribosomal protein L10): implicated via orthology, IEA based on RPL10 (Sce)
- rpl11 (ribosomal protein L11): implicated via orthology, IEA based on RPL11 (Hsa)
- rpl5a (ribosomal protein L5a): implicated via orthology, IEA based on RPL5 (Hsa)
- rpl5b (ribosomal protein L5b): implicated via orthology, IEA based on RPL5 (Hsa)
- srk: implicated, TAS (dz101) PMID:21552289
- zgc:56622 (zgc:56622): implicated via orthology, IEA based on AKR1C3 (Hsa)

Further genes annotated to more specific terms (16):
- cd68 (CD68 molecule)
- cntn2 (contactin 2)
- fas (Fas cell surface death receptor)
- foxp3a (forkhead box P3a)
- foxp3b (forkhead box P3b)
- il10 (interleukin 10)
- il6 (interleukin 6 (interferon, beta 2))
- myb (MYB proto-oncogene, transcription factor)
- notch1a (notch receptor 1a)
- notch1b (notch receptor 1b)
- si:ch211-241b2.5 (si:ch211-241b2.5)
- tal2 (T-cell acute lymphocytic leukemia 2)
- tlx1 (T cell leukemia homeobox 1)
- tp53 (tumor protein p53)
- zeb2a (zinc finger E-box binding homeobox 2a)
- zeb2b (zinc finger E-box binding homeobox 2b)
